Organism: Homo sapiens
Source: ChEA3 tissue library, circulatory
Content: genes co-expressed with the factor in samples of this tissue

Co-expressed genes (300):
NCAPD3, CHAF1A, MCM4, FOXM1, TACC3, ASF1B, GTSE1, DTL, MCM6, INCENP, CENPO, BUB1B, MTHFD1, RRM2, PRC1, TCF19, KIFC1, MELK, TCOF1, MKI67, FEN1, TICRR, TPX2, BUB1, STIL,
DDIAS, TYMS, SKA3, KIF11, SPAG5, ARHGAP11A, SACK1D, KIF18B, KIF23, CEP55, DCLRE1B, ERCC6L, FBXO5, CDCA2, EXO1, LMNB2, CENPA, HASPIN, CKAP2L, CDC6, PLK4, RMI2, TIMELESS, NCAPD2, SAPCD2,
SHCBP1, POLA2, KIF4A, PARP1, ESPL1, MCM10, NCAPG2, TUBA1B, FANCI, ZWINT, DEPDC1B, MCM3, PBK, RFWD3, TTK, ATAD2, FANCG, TOP2A, PLK1, OIP5, ILF3, DHFR, CCNA2, ETV4, AURKA,
NDC80, NCAPG, NUF2, DDX12P, RFC3, HNRNPAB, CDC25A, CSE1L, KIF20A, KIF22, RACGAP1, MCM2, NEIL3, CIT, KIF24, PHF19, HMMR, NCAPH, CHTF18, TUBB4B, CDCA3, RPA1, BRCA1, GMNN, FANCA,
CENPN, EZH2, SMC1A, MDC1, DIAPH1, UNG, PSRC1, RP11-381E24.1, CDC25C, RAD51AP1, MCM7, HSPD1, BLM, MAD2L1, SAE1, RRM1, ANLN, CDCA8, CDC45, ZNF887P, CDC20, TPM3, ECT2, SRRT, NSD2,
MCM5, XRCC6, RAD51, CCNB2, SGO1, PRPF8, RUMY3, SMPD4, DNAJC9, SUPT16H, LMNB1, PARP2, KIF18A, POC1A, NUP188, MND1, LIG1, SSRP1, PAICS, CDCA7, TUBB, CCNB1, C5orf34, DONSON, PA2G4,
KIF15, WDR5, FBXO43, CDK1, SF3A1, TMPO, DBF4B, HJURP, CIP2A, SMC2, UBR7, HDGF, PCNA, TFDP1, TTLL4, CENPF, U2AF2, DAZAP1, GOT2, DDX39A, NDC1, CCNF, CDCA5, UHRF1, PRR11,
PRPF19, CCDC15, NAT10, CACYBP, ORC1, CENPI, MTFR2, AURKB, TRIP13, GINS2, CDKN3, ZNF367, TTI1, PRIM1, JPT2, GINS4, NEK2, CTD-2116N17.1, NUP62, HIRIP3, CSTF2, STIP1, RNASEH2A, NUSAP1, TUBA1C,
MSH2, TTF2, CKAP5, RP11-22B23.1, PPP5C, MGME1, PPM1G, BIRC5, C1QBP, SNRNP200, POLE3, USP39, DDX11, PIF1, HNRNPM, SF3A3, SRSF2, TTLL12, TK1, YBX1, TMEM109, CCDC86, PRELID1, KHDRBS1, EWSR1,
DTYMK, USP10, TROAP, DLGAP5, RANGAP1, POLE2, RFC5, RHNO1, DROSHA, EXOSC10, CAD, SUV39H1, DNA2, POLE, YWHAB, PTGES3, GINS3, CDCA4, USP1, RANBP1, DHX9, CLSPN, WBP11, RBL1, PIMREG,
EFHD2, CCAR2, C21orf58, H2AX, POLQ, DSN1, CENPH, YWHAH, SLC5A6, IPO4, CENPU, RFC2, ATP5F1B, IFRD2, RBM14, NASP, RCC1, WDR4, DNAAF5, CKAP2, ACTL6A, TUBG1, LIN9, RTEL1, KNSTRN,
DUT, SLBP, NLN, PDSS1, DKC1, HMGN2, UBE2C, DARS2, NUP85, TOPBP1, SGO2, CNDP2, DYNC2I2, CS, CHAF1B, PAQR4, KPNA2, CHEK1, NUDT15, BUD13, NOP56, DEPDC1, RAN, BRD8, MAPRE1

Transcription factor: DNMT1 (DNA methyltransferase 1)
